Organism: Xenopus laevis
Source: Alliance of Genome Resources disease annotations
Evidence codes: IEA electronic annotation

Associated genes (1):
- mid2.L (midline 2 L homeolog): implicated via orthology, IEA based on MID2 (Hsa)

Disease: non-syndromic X-linked intellectual disability 101
A non-syndromic X-linked intellectual disability characterized by global developmental delay that has material basis in hemizygous mutation in the MID2 gene on chromosome Xq22.3.
Identifier: DOID:0112048
Synonyms: INTELLECTUAL DISABILITY, X-LINKED 101; MID2-RELATED CONDITION; MRX101; XLID101; X-linked intellectual developmental disorder 101; X-linked mental retardation 101
Parent terms: is a non-syndromic X-linked intellectual disability; is a X-linked recessive disease
